GO term: cAMP biosynthetic process
Species: Candida tropicalis MYA-3404
Database: Gene Ontology annotations
Description: The chemical reactions and pathways resulting in the formation of the nucleotide cAMP (cyclic AMP, adenosine 3',5'-cyclophosphate).
Identifier: GO:0006171
Synonyms: 3',5' cAMP biosynthesis; 3',5' cAMP biosynthetic process; 3',5'-cAMP biosynthesis; 3',5'-cAMP biosynthetic process; adenosine 3',5'-cyclophosphate biosynthesis; adenosine 3',5'-cyclophosphate biosynthetic process
Parent terms: is a purine ribonucleotide biosynthetic process; is a cyclic nucleotide biosynthetic process; is a cAMP metabolic process
Aspect: biological process
Evidence codes: IEA electronic annotation

Genes annotated directly (1):
- CYR1 (adenylate cyclase): acts upstream of or within, IEA
